# protein retention in ER lumen

Organism: Mus musculus
Source: Gene Ontology annotations
Aspect: biological process
Evidence codes: IBA biological aspect of ancestor; IEA electronic annotation; ISO sequence orthology; ISS sequence or structural similarity

The retention in the endoplasmic reticulum (ER) lumen of soluble resident proteins. Sorting receptors retrieve proteins with ER localization signals, such as KDEL and HDEL sequences or some transmembrane domains, that have escaped to the cis-Golgi network and return them to the ER. Abnormally folded proteins and unassembled subunits are also selectively retained in the ER.

Genes annotated directly (7):
- Erlec1 (endoplasmic reticulum lectin 1): involved in, IBA
- Grik5 (glutamate receptor, ionotropic, kainate 5 (gamma 2)): involved in, ISO
- Kdelr1 (KDEL (Lys-Asp-Glu-Leu) endoplasmic reticulum protein retention receptor 1): involved in, IEA; IBA
- Kdelr2 (KDEL (Lys-Asp-Glu-Leu) endoplasmic reticulum protein retention receptor 2): involved in, IEA; IBA
- Kdelr3 (KDEL (Lys-Asp-Glu-Leu) endoplasmic reticulum protein retention receptor 3): involved in, IEA; IBA
- Os9 (amplified in osteosarcoma): involved in, ISS; IBA; ISO
- Rer1 (retention in endoplasmic reticulum sorting receptor 1): involved in, IBA

Identifier: GO:0006621
Parent terms: is a maintenance of protein localization in endoplasmic reticulum
